Structure: wing vein L4
Species: Drosophila melanogaster
Database: Alliance of Genome Resources curated wild-type expression
Description: The fourth most anterior longitudinal vein of the wing blade.
Identifier: FBbt:00004762
Synonyms: media 1; median vein; wing vein M1
Parent terms: is a longitudinal vein

Genes expressed here (9):
- aos (argos): (pupal stage P6, in situ reporter) PMID:10952893
- arm (armadillo): (third instar larval stage, immunohistochemistry) PMID:17888420
- dpp (decapentaplegic): (pupal stage, in situ reporter) PMID:15704110
- nan (nanchung): (adult stage, in situ reporter) PMID:19874792
- nocte (no circadian temperature entrainment): (adult stage, in situ reporter) PMID:19874792
- per (period): (adult stage, in situ reporter) PMID:19874792
- rho (rhomboid): (larval stage, RNA in situ) PMID:8504935; (pupal stage, RNA in situ) PMID:8504935; 1 more
- rl (rolled): (third instar larval stage, immunohistochemistry) PMID:17888420
- shg (shotgun): (third instar larval stage, immunohistochemistry) PMID:17888420
